Organism: Homo sapiens
Source: Human Phenotype Ontology gene annotations

Genes with this phenotype in their diseases (18):
- ADAMTS10 (ADAM metallopeptidase with thrombospondin type 1 motif 10): Weill-Marchesani syndrome 1 (OMIM:277600)
- ADAMTS17 (ADAM metallopeptidase with thrombospondin type 1 motif 17): Weill-Marchesani 4 syndrome, recessive (OMIM:613195, 6/7)
- ANTXR1 (ANTXR cell adhesion molecule 1): GAPO syndrome (OMIM:230740, 2/3)
- ASPH (aspartate beta-hydroxylase): facial dysmorphism-lens dislocation-anterior segment abnormalities-spontaneous filtering blebs syndrome (OMIM:601552, 7/8)
- ATOH7 (atonal bHLH transcription factor 7): persistent hyperplastic primary vitreous, autosomal recessive (OMIM:221900); Persistent hyperplastic primary vitreous (ORPHA:91495, occasional)
- FBN1 (fibrillin 1): Weill-Marchesani syndrome 2, dominant (OMIM:608328); ectopia lentis 1, isolated, autosomal dominant (OMIM:129600, 6/6)
- FZD4 (frizzled class receptor 4): Persistent hyperplastic primary vitreous (ORPHA:91495, occasional)
- LTBP2 (latent transforming growth factor beta binding protein 2): Weill-Marchesani syndrome 3 (OMIM:614819, 3/12)
- NDP (norrin cystine knot growth factor NDP): Norrie disease (OMIM:310600, 2/2); Persistent hyperplastic primary vitreous (ORPHA:91495, occasional); exudative vitreoretinopathy 2, X-linked (OMIM:305390, 1/4)
- PGAP2 (post-GPI attachment to proteins 2): Hyperphosphatasia-intellectual disability syndrome (ORPHA:247262, occasional)
- PGAP3 (post-GPI attachment to proteins phospholipase 3): Hyperphosphatasia-intellectual disability syndrome (ORPHA:247262, occasional)
- PIGL (phosphatidylinositol glycan anchor biosynthesis class L): Hyperphosphatasia-intellectual disability syndrome (ORPHA:247262, occasional)
- PIGO (phosphatidylinositol glycan anchor biosynthesis class O): Hyperphosphatasia-intellectual disability syndrome (ORPHA:247262, occasional)
- PIGV (phosphatidylinositol glycan anchor biosynthesis class V): Hyperphosphatasia-intellectual disability syndrome (ORPHA:247262, occasional)
- PIGW (phosphatidylinositol glycan anchor biosynthesis class W): Hyperphosphatasia-intellectual disability syndrome (ORPHA:247262, occasional)
- PIGY (phosphatidylinositol glycan anchor biosynthesis class Y): Hyperphosphatasia-intellectual disability syndrome (ORPHA:247262, occasional)
- RAB18 (RAB18, member RAS oncogene family): Warburg micro syndrome 3 (OMIM:614222)
- TSPAN12 (tetraspanin 12): exudative vitreoretinopathy 5 (OMIM:613310, occasional)

Phenotype: Shallow anterior chamber
Reduced depth of the anterior chamber, i.e., the anteroposterior distance between the cornea and the iris is decreased.
Identifier: HP:0000594
Parent terms: is a Abnormal anterior chamber morphology
